MP_ABSENT_SPLEEN_GERMINAL_CENTER
Mus musculus, MSigDB 2026.2.Mm, Mammalian Phenotype Ontology

absence of the area of the spleen secondary B follicle where rapid B-cell proliferation, somatic hypermutation, and selection for antigen binding occurs

Exact source: MP:0008474

Members (22):
- Bcl3 (B cell leukemia/lymphoma 3)
- Bcl6 (B cell leukemia/lymphoma 6)
- Cd19 (CD19 antigen)
- Cd40 (CD40 antigen)
- Cd40lg (CD40 ligand)
- Cd86 (CD86 antigen)
- Cxcr5 (C-X-C motif chemokine receptor 5)
- H2-Ab1 (histocompatibility 2, class II antigen A, beta 1)
- Il2rg (interleukin 2 receptor, gamma chain)
- Irf4 (interferon regulatory factor 4)
- Lta (lymphotoxin A)
- Ltb (lymphotoxin B)
- Ltbr (lymphotoxin B receptor)
- Nfkb2 (nuclear factor of kappa light polypeptide gene enhancer in B cells 2, p49/p100)
- Nfkbia (nuclear factor of kappa light polypeptide gene enhancer in B cells inhibitor, alpha)
- Pik3cd (phosphatidylinositol-4,5-bisphosphate 3-kinase catalytic subunit delta)
- Pou2af1 (POU domain, class 2, associating factor 1)
- Sharpin (SHANK-associated RH domain interacting protein)
- Socs1 (suppressor of cytokine signaling 1)
- Tnf (tumor necrosis factor)
- Tradd (TNFRSF1A-associated via death domain)
- Traf2 (TNF receptor-associated factor 2)
